TMEM63A (Homo sapiens): relations recorded in curated interaction databases

TMEM63A interacts with AGTRAP (BioGRID) [PMID 33961781]; ALG5 (IntAct/BioGRID) [PMID 28514442, 33961781]; AP3B1 (IntAct/BioGRID) [PMID 28514442, 33961781]; AP3D1 (IntAct/BioGRID) [PMID 28514442, 33961781]; AP3M1 (IntAct/BioGRID) [PMID 28514442]; AP3S1 (IntAct/BioGRID) [PMID 28514442, 33961781]; AP3S2 (IntAct/BioGRID) [PMID 28514442, 33961781]; ARL10 (IntAct/BioGRID) [PMID 28514442, 33961781]; ATP11C (IntAct/BioGRID) [PMID 28514442, 33961781]; ATP2B2 (IntAct/BioGRID) [PMID 28514442, 33961781]; ATP2C1 (BioGRID) [PMID 33961781]; ATP6V0A1 (IntAct/BioGRID) [PMID 28514442, 33961781]; C3AR1 (IntAct/BioGRID) [PMID 28514442, 33961781]; C3orf52 (BioGRID) [PMID 33961781]; CCR2 (IntAct/BioGRID) [PMID 28298427]; CCR6 (BioGRID) [PMID 33961781]; CDKAL1 (BioGRID) [PMID 33961781]; CHRNB1 (BioGRID) [PMID 33961781]; CISD2 (IntAct/BioGRID) [PMID 28514442, 33961781]; CREB3 (IntAct) [PMID 31515488]; CTAGE7P (BioGRID) [PMID 33961781]; DERL1 (BioGRID) [PMID 33961781]; DHCR24 (BioGRID) [PMID 33961781]; DNAJC11 (BioGRID) [PMID 33961781]; DOLK (BioGRID) [PMID 33961781].
TMEM63A interacts with DRD2 (IntAct/BioGRID) [PMID 28298427]; EEF1D (IntAct) [PMID 20195357]; ENTREP1 (IntAct/BioGRID) [PMID 26186194, 28514442, 33961781]; GATA4 (BioGRID) [PMID 35182466]; GHITM (IntAct/BioGRID) [PMID 28514442, 33961781]; GPR180 (BioGRID) [PMID 33961781]; GPR37 (IntAct/BioGRID) [PMID 28298427]; GPR89A (BioGRID) [PMID 28514442]; GPR89B (IntAct/BioGRID) [PMID 28514442]; GPRC5C (IntAct/BioGRID) [PMID 28514442, 33961781]; HNF4A (BIND) [PMID 14988562]; HNRNPL (BioGRID) [PMID 28611215]; HTR3A (IntAct/BioGRID) [PMID 28514442, 33961781]; KDELR1 (BioGRID) [PMID 33961781]; KDELR3 (BioGRID) [PMID 33961781]; KIAA2013 (BioGRID) [PMID 33961781]; LGALS3 (IntAct/BioGRID) [PMID 26186194, 28514442, 33961781]; LGALS8 (IntAct/BioGRID) [PMID 26186194, 28514442, 33961781]; LGALS9 (BioGRID) [PMID 33961781]; MBOAT7 (BioGRID) [PMID 33961781]; MFSD10 (IntAct/BioGRID) [PMID 28514442, 33961781]; MFSD5 (IntAct/BioGRID) [PMID 28514442, 33961781]; MMGT1 (BioGRID) [PMID 33961781]; MS4A15 (BioGRID) [PMID 33961781]; MSMO1 (BioGRID) [PMID 33961781].
TMEM63A interacts with MYC (BioGRID) [PMID 35013218]; MYCN (BioGRID) [PMID 35013218]; NKAIN1 (BioGRID) [PMID 33961781]; NMUR2 (IntAct/BioGRID) [PMID 28514442]; NPLOC4 (BioGRID) [PMID 33961781]; OCIAD1 (BioGRID) [PMID 33961781]; OR10H2 (BioGRID) [PMID 33961781]; PIGN (IntAct/BioGRID) [PMID 28514442, 33961781]; PIP4P1 (BioGRID) [PMID 33961781]; PTDSS2 (BioGRID) [PMID 33961781]; PTGIR (IntAct/BioGRID) [PMID 28514442, 33961781]; PTPN1 (IntAct/BioGRID) [PMID 28514442, 33961781]; RIOK2 (BioGRID) [PMID 33961781]; RXFP1 (BioGRID) [PMID 33961781]; SARAF (IntAct/BioGRID) [PMID 28514442, 33961781]; SC5D (BioGRID) [PMID 33961781]; SCAMP3 (BioGRID) [PMID 33961781]; SERINC1 (IntAct/BioGRID) [PMID 28514442, 33961781]; SFXN3 (BioGRID) [PMID 33961781]; SIDT2 (BioGRID) [PMID 33961781]; SIGMAR1 (BioGRID) [PMID 33961781]; SLC25A19 (BioGRID) [PMID 33961781]; SLC29A1 (BioGRID) [PMID 33961781]; SLC30A2 (BioGRID) [PMID 33961781]; SLC30A7 (BioGRID) [PMID 33961781].
TMEM63A interacts with SLC41A3 (BioGRID) [PMID 33961781]; SLC44A5 (IntAct/BioGRID) [PMID 28514442]; SLC45A2 (IntAct/BioGRID) [PMID 28514442]; SLC4A2 (BioGRID) [PMID 33961781]; SLC4A8 (IntAct/BioGRID) [PMID 28514442, 33961781]; SLC51A (IntAct/BioGRID) [PMID 28514442, 33961781]; SPTLC2 (BioGRID) [PMID 33961781]; SURF4 (BioGRID) [PMID 33961781]; TCIRG1 (BioGRID) [PMID 33961781]; THEM6 (BioGRID) [PMID 33961781]; TMBIM6 (IntAct/BioGRID) [PMID 28514442, 33961781]; TMCO1 (BioGRID) [PMID 33961781]; TMEM126A (BioGRID) [PMID 33961781]; TMEM242 (IntAct/BioGRID) [PMID 28514442, 33961781]; TMEM41B (BioGRID) [PMID 33961781]; TMEM63B (BioGRID) [PMID 33961781]; TMEM63C (BioGRID) [PMID 33961781]; TMEM87A (BioGRID) [PMID 33961781]; TPRA1 (IntAct/BioGRID) [PMID 28514442, 33961781]; TTYH1 (BioGRID) [PMID 33961781]; TVP23C (BioGRID) [PMID 33961781]; UBAC2 (BioGRID) [PMID 33961781]; VKORC1L1 (BioGRID) [PMID 33961781]; YIPF4 (IntAct/BioGRID) [PMID 28514442]; ZDHHC12 (BioGRID) [PMID 33961781].
TMEM63A interacts with ZDHHC9 (IntAct/BioGRID) [PMID 28514442].